# dAMP catabolic process (GO:0046059)

Organism: Homo sapiens
Source: miEAA, GO Annotations indirect mature

microRNAs (20):
hsa-miR-1-3p, hsa-miR-124-3p, hsa-miR-1295a, hsa-miR-1296-5p, hsa-miR-133a-3p, hsa-miR-147a, hsa-miR-16-5p, hsa-miR-186-5p, hsa-miR-196a-5p, hsa-miR-24-3p, hsa-miR-335-5p, hsa-miR-4284, hsa-miR-4504, hsa-miR-4797-5p, hsa-miR-5010-3p, hsa-miR-542-3p, hsa-miR-574-5p, hsa-miR-6818-5p, hsa-miR-6867-5p, hsa-miR-7977
